GO term: regulation of heterochromatin organization
Species: Schizosaccharomyces pombe
Database: Gene Ontology annotations
Description: Any process that modulates the frequency, rate, extent or location of heterochromatin organization.
Identifier: GO:0120261
Parent terms: is a regulation of chromatin organization
Regulates: regulates heterochromatin organization
Child terms with annotated genes: regulation of heterochromatin formation (17); negative regulation of heterochromatin organization (11); positive regulation of heterochromatin organization (4)
Aspect: biological process
Evidence codes: IEA electronic annotation

Genes annotated directly (2):
- mst1 (histone acetyltransferase, KAT5 family Mst1): involved in, IEA
- mst2 (histone acetyltransferase Mst2): involved in, IEA

Further genes annotated to more specific terms (20):
rbm10, tor1, cbp1, ssu72, epe1, sty1, eri1, cti6, swd22, tor2, rsc1, snf5, snf59, dri1, gad8, erh1, snf22, wis1, ckb1, mmi1
